Organism: Mus musculus
Source: Mouse Genome Informatics, Mammalian Phenotype annotations of single-gene genotypes

Genes whose perturbation gives this phenotype (1):
- Hoxb13 (homeobox B13): Hoxb13<tm2Mrc>/Hoxb13<tm2Mrc> PMID:12668621; Hoxb13<tm1Mrc>/Hoxb13<tm1Mrc> PMID:12668621

Further genes annotated to more specific terms (12):
Prl, Ar, Prlr, Akap12, Cyp19a1, Ghr, Hoxa13, Nog, Hsd17b3, Plag1, Nkx3-1, Msmb

Phenotype: abnormal prostate gland ventral lobe morphology
any structural anomaly of the rodent prostate lobe that is located below the ventral aspect of the bladder neck
Identifier: MP:0009380
Synonyms: abnormal ventral prostate morphology; abnormal VP morphology
Parent terms: is a abnormal prostate gland morphology
Child terms with annotated genes: small prostate gland ventral lobe (8); enlarged prostate gland ventral lobe (4)
